# nhr-49 (NR LBD domain-containing protein;Nuclear hormone receptor family member nhr-49) (part 2 of 3)

Organism: Caenorhabditis elegans
Source: TF2DNA, genes with a predicted binding site upstream

Predicted targets, continued:
unc-75 Y18H1A.15 R07E5.7 C29H12.6 sru-37 F49H6.8 D1046.4 C07B5.8 clec-212 mls-2 ssp-34 M7.12 tomm-70 dyb-1 mon-2 ZK688.7 F58D12.1 F46F5.15 T09F5.1 R07B7.10 wdr-4 mrpl-48 prom-1 dsl-7 ZK697.8
ZK418.7 daf-18 fbxa-112 tag-138 gfat-2 Y47D3B.3 gba-4 C47G2.4 F56D5.5 nuo-4 K12H6.8 srx-64 Y82E9BL.5 cisd-3.1 inx-7 nhr-222 sec-11 srh-68 C34B4.4 glt-7 C14E2.1 plp-1 nkb-2 H31G24.1 lsy-22
srh-287 C05B5.4 pqn-11 F42G2.5 nssp-17 F23F12.3 nhr-66 C06A5.8 Y38E10A.3 srh-215 yif-1 Y51A2D.13 srw-62 srw-140 mrpl-53 ZK546.5 B0507.5 pals-33 K01A2.4 K02E2.8 atg-13 F35F10.4 AH6.3 nhr-169 Y71A12B.25
F31D5.6 gpdh-3 F18A1.7 F22E5.21 R186.8 R08E3.3 ZK1240.4 C04B4.2 clec-85 D2023.4 C44C10.5 K10D3.4 nhr-19 K06B4.4 DH11.2 kin-23 npp-21 F47F2.1 ZC116.1 Y108F1.5 spot-1 Y54F10AM.6 B0310.3 clec-218 ttr-36
ntl-3 lmd-4 T20H12.1 F22B7.9 srd-65 C32B5.7 ulp-3 pudl-1 sygl-1 erp-44.1 F53F4.12 W01A8.2 gei-14 gid-8 F56A11.6 amdh-1 F48F7.6 T02E1.8 herd-1 srm-1 ZK265.7 lin-31 elo-9 fbxa-135 msrp-1
gmps-1 F08F8.6 obr-2 phat-3 dbd-18 F09B12.7 Y7A9A.1 syx-2 sulp-3 C45E1.5 F54B11.11 C08F1.10 kin-24 C03E10.3 F53F4.1 T19C9.8 zhp-2 F43C11.4 srh-257 T07G12.2 lev-8 akap-17A C06E4.3 srxa-10 F23A7.3
F55C12.6 srt-37 fbxa-162 ZK1236.5 F18E3.13 nhr-287 ptc-2 T23E1.3 sma-6 C30G4.2 imp-1 nlp-57 magu-2 algn-2 wdr-12 Y38H8A.7 cytb-5.2 F46F5.4 F21G4.5 Y110A2AR.1 ZK1240.2 his-56 T24F1.7 str-166 K10H10.10
hsp-16.41 cogc-3 Y116F11B.8 K08E5.6 str-92 T14E8.2 dnj-8 hot-8 srw-1 Y48B6A.13 F02E9.7 F40F8.1 Y59H11AR.4 F22B7.3 C52A11.3 lin-9 C35E7.5 mct-2 F16G10.3 linc-97 ttr-33 str-198 Y49F6C.7 srt-38 rnr-1
nlp-3 oac-6 F09E5.3 erd-2.1 H03G16.5 msp-76 ptp-5.1 Y51F10.4 Y41D4A.4 smcr-8 cpd-1 F56A4.12 F32D8.12 cut-1 ssp-28 fkb-5 clec-139 K08D12.8 cogc-8 F09F9.3 Y73F8A.13 ubc-14 oac-42 gln-2 W06D12.6
F55B11.2 dhs-19 abu-1 W07G1.1 T08G3.6 pgp-3 nfyc-1 T28A11.6 Y45F3A.5 C48D1.1 smut-1 K03H6.5 C34F6.1 C09G12.17 K11H12.1 pxf-1 K08B4.5 C09D4.6 gtl-2 R07C12.3 idpb-3 flad-1 prmt-6 smg-8 C25G4.2
hrpf-1 dpy-1 cest-2.1 F23H12.5 R09H10.1 W06G6.20 rpl-38 citk-2 C35B1.9 cht-4 C18H7.6 mam-3 srw-86 gpa-1 srg-54 chil-28 Y106G6E.1 srw-127 sshk-1 W01F3.2 ztf-22 F45G2.8 C55B7.3 C43E11.5 abt-1
T01G6.1 C07D8.6 Y57E12AL.6 cpn-2 clc-21 srg-16 tbce-1 F54F2.6 R10E11.9 nex-2 btb-7 21ur-11728 Y39E4B.13 C15A11.7 haf-4 sahd-1 Y47D7A.3 fars-3 C35D10.6 K09B3.1 C26E1.1 F15E6.4 F14H3.5 hil-6 C35E7.9
F35E8.13 ugt-55 lido-3 pde-1 F47C12.6 hsp-16.2 str-206 dmsr-2 chtl-1 folr-1 ceh-7 skr-20 fbxa-85 srw-84 F36H9.7 F20G2.3 syf-2 nhx-8 F56D6.9 clec-265 K04F10.3 F31E3.2 Y57G11C.38 mat-1 pkn-1
zmp-4 F44E2.8 F56H6.3 srw-59 spig-13 ttb-1 F11D11.4 thn-3 otub-4 cpna-4 cest-2.2 cdc-73 K10D11.4 C47B2.9 Y43F8B.22 cfap-36 srh-266 cest-32 txt-3 nlp-8 T01C8.3 math-41 sue-1 com-1 toe-4
pkc-2 R06A10.1 R02F2.7 gtsf-1 C35B1.4 znf-593 F07C3.9 K10D11.3 F36H12.9 T15D6.8 srh-258 lpr-6 drn-1 srlf-16 Y119C1A.1 irld-13 F59B2.14 Y60A3A.16 C09G9.1 T22F7.1 emg-1 srt-5 snr-6 srbc-15 oac-51
abcf-2 srx-3 clec-13 F11E6.4 srx-122 rnp-4 cyc-2.1 fhod-1 Y51H7C.3 msrp-6 T05C3.2 F07C6.6 C30F12.3 F26F4.12 pdfr-1 pdxk-1 ZK930.5 W09H1.3 F16G10.7 W09D6.5 lgc-22 Y71A12C.2 fat-5 F40G9.5 nhr-17
Y57G7A.6 arrd-25 cln-3.1 nrfl-1 arrd-23 spl-2 iars-1 K07F5.7 Y45G5AM.5 Y37F4.5 C16C10.13 fbxa-103 exoc-7 mdt-9 erh-2 nspb-7 mis-12 ZC443.1 clp-2 srz-1 F22H10.4 nlp-43 C33D3.3 str-41 adbp-2
Y50F7A.2 gpd-4 nspd-4 dph-5 ndua-5 C23G10.10 F39B2.5 B0280.7 gst-39 K09D9.12 D1053.3 srsx-11 Y47G6A.13 wdfy-3 C16D9.8 sto-4 C07E3.4 vps-52 T13A10.2 M57.2 srh-39 bath-44 T23G7.2 K11D12.8 srj-39
F44G4.5 T25D1.2 Y59A8B.26 T06G6.8 Y71G12B.17 W03D8.2 F43E2.6 C14A6.7 srh-181 clec-50 gar-2 rps-27A K11D2.4 kynu-1 atz-1 col-86 C26B9.6 mth-2 C52B9.10 arrd-16 T27E7.3 C15C7.4 F43C9.1 nhr-135 C50F2.2
Y119C1B.12 hasp-1 gsox-1 sec-61.B gtnt-39 ZC21.6 ncbp-2 W01C8.5 F09C8.1 Y50D7A.8 gtnt-43 B0222.11 str-16 srd-53 srh-172 2L52.1 T10E9.4 sod-1 C44C10.6 Y37A1B.7 C06A1.6 T27F6.8 fbxb-60 E02H9.2 chil-26
clec-189 F31A9.2 lin-3 gst-4 Y62H9A.1 R08A2.1 slc-25A21 C15F1.1 hmbx-1 his-45 mob-2 T26C12.1 F10G7.9 T05F1.7 srbc-1 pygl-1 srt-65 R07G3.8 C14F11.4 ZK512.7 ZK1010.5 gtnt-17 ZK1128.7 sap-140 tbx-7
col-76 R07E3.7 C14H10.2 nhr-75 E02H4.4 mus-101 cuc-1 srh-308 C50D2.2 ifa-1 clc-12 bath-28 C44C10.7 nspb-3 spr-2 nssp-43 T23E7.6 F20B6.5 W02G9.4 F53H4.6 col-17 dod-20 math-10 npr-20 F09E10.7
C08E3.14 srw-123 srg-59 T26E3.5 pals-16 Y65B4A.4 ZK180.8 B0244.10 ZK512.10 F20B6.4 W03F11.5 C55C2.3 srt-7 gst-44 F56A8.5 F42A8.1 str-232 Y38H6A.3 nlp-91 dao-5 lido-7 F45D3.4 srw-19 F10G8.1 B0454.8
unc-16 Y50D4B.6 C31H5.7 oac-24 T12E12.6 sec-15 srsx-15 dip-2 rnh-1.2 Y26D4A.5 hrg-5 flp-33 C44C10.15 sqv-4 Y47G6A.22 mrps-33 Y69E1A.1 dos-2 F58A6.1 C56G2.9 ctl-1 tbc-3 clec-165 R12C12.4 nhr-197
srlf-10 C25G4.7 sri-2 C18G1.1 F52H2.3 pssy-1 fbxa-190 srsx-32 tag-96 F47G3.1 nas-28 F54C1.8 B0403.3 C48B4.7 F25D1.5 alh-12 par-1 C05E11.7 col-44 srx-131 luc-7L H18N23.2 K09E9.7 C49G9.2 nspa-1
flp-3 nlp-67 H14A12.3 idpp-16 T09E8.4 K10H10.7 srx-121 srh-186 ddx-19 C06B3.7 C30B5.6 fbxc-1 pgap-3 immp-1 C29F5.5 asp-8 fbxb-1 C17C3.5 Y41E3.19 cox-6C C01G5.5 F29B9.8 ech-9 M03B6.5 sdz-18
acs-20 srh-77 Y71F9AL.12 cat-6 F41C3.2 T05F1.15 clec-205 gtf-2H5 srz-16 aagr-1 srx-108 mlst-8 insc-1 srd-55 F53F1.6 ptr-11 cyp-34A8 rpt-1 dct-14 C14C6.12 Y40B10B.1 str-10 F35H10.10 srj-11 phat-8
Y39G8B.2 myo-5 dhs-17 srbc-63 nos-2 rpl-22 irld-37 21ur-15312 F58H1.8 oxy-4 Y57G11C.41 str-2 ippk-1 ddo-3 atln-1 Y6E2A.4 col-109 cyp-13A11 F46A8.11 hphd-1 try-3 K09C4.1 kola-2 ceeh-1 E03H4.2
slc-25A18.2 C52A11.5 Y105C5B.19 abl-1 F40E3.3 unc-18 F58E2.2 cpt-1 col-104 fbxb-101 ipla-5 Y54G11A.7 shk-1 W06D11.3 C17F3.3 srsx-37 C49D10.7 smrn-1 Y45F10B.15 sams-5 Y8A9A.2 rbr-2 Y32G9A.11 F46C3.2 sri-33
C16C8.18 F38B2.6 fbxc-7 lotr-1 F28C6.10 C13C4.7 C05D9.7 hgap-2 K07A1.13 nhr-50 math-48 unc-41 pitp-1 C15B12.4 lgg-2 ntl-9 syd-9 fbxa-98 cuti-1 str-145 sna-3 F36D1.6 twk-21 F07C6.4 ZC190.7
spe-57 irld-50 nifk-1 srh-61 T11F9.1 nhr-115 B0261.6 msd-4 vang-1 dys-1 Y73F8A.32 srdf-2.1 hda-4 srxa-14 prp-8 srz-53 H09G03.1 dhhc-3 rgef-1 col-171 pals-3 ZC84.7 zig-5 mob-4 pde-12
str-61 str-118 K08C7.7 sca-1 M03A1.8 ceh-8 C25E10.16 tag-10 srz-91 lam-1 ZK402.5 F36H1.12 Y45F10C.4 clec-186 cdd-2 osm-12 Y40H7A.4 C01G6.3 unc-53 sprr-1 nap-1 C02D5.2 mrp-8 ist-1 slc-28.2
cey-3 F45D3.3 B0507.1 cal-6 sra-18 srx-22 cyp-33C7 srdh-1 scyl-1 fshr-1 fpn-1.3 xtr-2 fbxa-17 inx-18 ptp-5.3 znf-782 sri-14 lsm-8 C50F7.5 F36F2.1 del-9 Y53G8AL.4 Y37D8A.2 msp-57 Y54G2A.41
vha-11 srj-37 cpi-2 R02F2.5 Y110A7A.15 fbxb-9 C01G12.16 gstk-1 sre-29 Y38E10A.1 F26E4.7 clec-110 ZK632.4 C36B7.2 C06E1.9 seip-1 sra-37 fbxb-105 srbc-57 T05F1.9 C43F9.5 srw-129 T24F1.4 T12C9.7 C39D10.1
eme-1 hot-9 dlk-1 spig-12 idpp-10 gsnl-1 Y47D3A.5 C54G6.3 dhs-12 Y39H10A.4 pges-2 fbxa-30 mrpl-34 C15C8.5 gstk-2 Y71A12B.12 K03H9.1 Y73F4A.3 marc-3 nspa-3 srsx-8 C18A3.11 Y46H3C.7 nlp-52 F13A2.6
lin-66 ugt-30 morc-1 C03B8.2 F56C9.10 Y55F3BR.1 C16C8.8 srxa-13 ZK863.1 unc-2 kup-1 H10D18.5 clc-19 sra-10 F23C8.1 piga-1 pqn-62 gex-5 B0273.1 nmur-1 age-1 fbxa-151 F41H10.9 T26G10.4 R10E8.5
bet-1 mrps-18A nhr-214 srp-6 K02F6.7 lips-1 gcp-2.2 Y57A10B.7 F40H3.3 twk-22 K01A2.6 Y59E9AL.36 W05H12.4 clec-184 str-1 ttr-10 Y46G5A.39 lid-1 bath-36 cgt-1 taf-13 C46H3.3 srh-72 Y82E9BR.5 fbxa-219
drd-10 F26A1.4 21ur-10109 srw-15 cutl-22 F35E8.2 Y73F8A.10 T01C1.4 clec-238 sfxn-5 E01G4.3 abu-3 W02A2.8 ztf-8 F28A10.5 Y49A3A.3 T27E7.1 rab-10 F09G2.8 K02D3.1 ttr-38 C27D6.3 C14A4.9 ksr-2 haf-2
C01G12.9 fem-2 acox-1.1 Y69H2.9 str-97 srt-2 Y47H10A.2 M60.4 ZC449.5 K03D3.14 ZK354.7 R160.10 F34H10.3 dhhc-6 C18B2.4 C27A7.3 lbp-5 Y57E12B.1 lips-6 grl-28 nspa-6 ztf-29 F56C4.1 osm-9 blos-7
gtnt-2 nhr-52 srv-8 flp-7 C50E3.15 ent-2 dsl-2 R03H10.5 clec-118 tlf-1 siah-1 rde-4 cyp-35A1 dyc-1 C17H12.3 unc-73 R03H10.1 emb-4 hda-6 trx-1 K11D12.11 comt-4 ZK484.6 str-45 fbxa-223
dbd-8 golg-2 F36F12.7 F35F10.1 pud-3 usp-33 F26F2.5 nlp-56 hlh-30 C05C9.2 ztf-16 mstr-1 nep-22 T04A11.1 T19H5.7 Y106G6H.14 srh-3 stam-1 ugt-28 nhr-131 sri-78 irld-48 Y62E10A.20 asp-14 F16B3.2
F46B6.9 ttr-54 Y48E1B.8 T23E1.1 ani-1 Y6D1A.1 fce-1 Y87G2A.25 rnt-1 ZK1236.9 ZK856.14 cyn-15 C36C5.12 srh-296 F10D2.8 srz-79 col-174 clec-75 sru-13 sri-17 C33G3.4 chil-17 ccep-135 Y102A11A.5 pcbd-1
M163.10 D2007.3 sdz-7 clec-38 F07G11.7 F52C9.5 hsp-16.49 cpna-1 vap-1 unc-49 wrn-1 W04G5.9 B0205.10 Y38H8A.2 sri-20 C18H9.5 apt-9 F56H6.7 mcp-1 lin-11 tba-9 R04F11.2 atm-1 acs-15 cdh-5
slc-30A9 bgnt-1.2 Y20C6A.4 H12I13.1 lys-2 F20C5.5 C17F4.3 vamp-7 nmy-2 nhr-91 shw-3 mboa-6 str-101 srg-25 nlp-89 srz-99 B0496.2 zyg-8 nhr-165 gbb-1 C06G3.3 C08F1.6 odd-1 F41D9.2 pfd-2
C53D6.5 sol-2 F36A2.2 cup-5 mtm-9 fbxa-137 F45D3.1 ceh-85 symk-1 C07G1.7 fip-1 dao-4 K01A11.3 srw-77 syg-2 C48E7.6 paml-1 F12A10.9 K06B9.4 srh-237 gcsh-1 ace-2 Y62H9A.14 evl-18 srp-2
glct-2 W02G9.10 gck-1 spp-2 R05A10.4 F01G12.6 smg-6 C01A2.2 tsp-17 Y9C9A.5 R05D7.2 str-96 srd-21 F31F6.2 glb-9 cest-26 B0464.9 fbxb-41 lgc-38 ascc-1 skr-21 sst-20 W02D9.7 srh-11 oac-34
lin-29 C55A1.15 srh-134 H04M03.3 clc-25 ZC132.9 cyl-1 adm-2 nrd-1 orc-5 srt-54 hpo-27 T26G10.9 Y59E9AR.1 twk-46 ncx-4 ifbp-1 R10F2.5 F56D6.11 F25B5.3 Y71A12B.2 cec-3 C18D11.10 slc-17.7 H04M03.12
cdh-10 adr-1 arrd-27 W07G4.1 gda-1 F45E1.4 Y54E10BL.1 srw-34 lpr-7 C29F4.3 nspe-2 M01E5.3 str-151 alh-7 W02B12.13 R04B3.2 T05A7.3 rcan-1 F15A4.5 algn-1 srx-110 str-18 ugt-23 T26E4.2 lgc-51
srx-14 C05B5.2 F44F1.6 ZK938.1 F29B9.5 srh-283 C48B4.13 tmed-13 snpc-1.3 W06H8.4 T25B9.11 srh-16 scl-14 F14F8.8 W04G3.13 F21C10.3 lgx-1 Y46E12A.5 srx-80 nhr-67 srr-6 lido-11 R07A4.2 T22B2.2 cyp-33E3
F40G12.9 cmk-1 pbo-4 T05A7.1 Y53G8AM.6 sri-29 ZK381.58 Y71G12B.7 C02B8.7 DC2.5 ctl-2 npp-1 syp-4 cpn-1 irld-53 droe-4 his-26 C55A1.9 Y82E9BR.19 ddx-52 K08B5.2 glb-2 T26H8.5 C16A11.2 T08B2.15
clh-5 Y55B1BL.1 M03D4.4 elc-1 F40G9.7 F10G7.5 cutl-9 F07F6.8 ttr-28 egc-1 fbxb-22 M01H9.3 nhr-51 ttr-24 pcca-1 daf-19 F35G2.1 penr-1 C18H7.7 C32H11.11 btbz-2 clec-241 C28A5.6 ampd-1 cyp-33C12
mtm-1 T28A11.4 gpdh-2 ttr-43 C27D6.11 sas-5 copz-1 B0244.15 F46C3.6 F29D10.3 F18A11.5 cyp-33C11 his-3 fbxa-148 F52F12.8 fbxa-184 delm-2 F28B3.1 his-13 K12C11.1 acox-1.5 T27F7.12 scrm-4 F59E12.6 acr-12
pho-11 T20D4.10 nhr-274 str-243 pnn-1 R05D3.3 rol-3 F13D12.10 C47A10.16 manf-1 M03A1.3 cyp-35C1 F52B11.2 fbxa-202 grl-17 atl-1 dnj-7 clpr-2 nhr-35 C17G10.6 ZK662.6 str-99 Y64G10A.2 Y42G9A.3 dnj-11
C34F6.12 lys-10 cest-13 ZC443.2 Y105E8A.27 pha-2 Y27F2A.6 fbxa-194 bath-19 B0198.2 gcy-11 pgl-2 ssp-35 K09E3.7 F55A11.6 rars-2 W08F4.12 fbxa-195 dpy-23 sec-10 F25B3.2 let-711 F25E5.9 flp-5 F57B9.8
nhr-213 Y13C8A.4 bbs-8 nhr-101 dhs-16 clec-174 C09E7.5 mfsd-8.5 gtnt-12 F28F5.4 acr-10 F40G9.8 unc-132 sru-16 F59A1.6 fbxc-21 T26C12.2 ets-8 his-63 F44D12.6 clec-6 bath-27 lgc-40 gpa-15 srt-43
F40F9.10 F32E10.9 F59E12.8 F11A5.16 dct-16 npr-38 K04C2.8 Y73B6A.3 Y7A5A.1 lys-5 str-40 best-15 cdh-3 21ur-14258 F13D11.3 raga-1 nac-2 T19D12.4 F52G3.4 F46G11.4 T19A5.3 Y62H9A.12 ins-37 set-28 K02E11.9
ZK1307.2 vps-32.1 gpa-8 add-2 rpl-23A.2 F10E9.12 dmd-5 srh-180 T02G5.7 F47B10.3 B0024.18 vha-1 inpp-5K nssp-36 maa-1 fbxa-120 sfxn-2 clec-190 C50H2.4 lin-42 dnj-25 F46C5.2 srxa-15 nhr-185 E02H9.3
T09B4.4 nhr-81 srw-94 H06I04.5 C16D6.1 ced-11 oef-1 cpna-2 Y54E5A.8 ppfr-1 str-205 F59H6.2 ccpp-1 vps-15 nol-9 oac-36 Y47H9C.15 R02D5.6 bath-10 F46F11.11 F35H8.2 srr-3 clec-119 frm-10 T16A9.5
ttr-29 des-2 F55F8.7 oac-1 ran-1 Y49F6B.14 rab-7 T25G12.3 hlh-14 mes-6 T04C12.11 clc-24 srbc-79 nhr-212 fmil-1 Y54G11A.1 hrpa-1 C04G6.13 C31A11.13 K11D12.7 lmd-2 pqn-59 srsy-2 faah-6 F57E7.4
acdh-4 C01C4.2 T21E8.6 sec-24.2 srt-24 ZK697.3 sec-6 sri-42 ndx-8 lpd-9 cdc-25.1 sri-67 srg-67 nssp-65 Y51H7C.12 ace-3 emc-1 C35B8.3 srv-32 T05F1.11 C09G9.3 irld-5 rrf-3 srd-15 C31B8.12
lipl-5 ZC196.4 F36G3.2 eif-3.G W08D2.11 F38B2.3 attf-6 npp-16 VY35H6BL.2 Y110A2AL.5 pole-3 K02E11.4 W02H5.12 F36F2.2 clec-120 nra-4 nkb-1 D2023.3 srz-37 Y15E3A.4 col-132 F46G10.2 C39B10.7 fipr-8 ZC13.1
sap-49 ift-74 acbp-7 srt-59 F28A10.8 T08D2.6 R01H10.4 F11C7.2 cnc-2 pept-3 psf-2 ZK353.2 ref-2 sre-19 T19H12.3 C23G10.11 nhr-49 ZK697.14 ZK154.6 clec-11 coh-3 T10D4.15 gst-24 trpp-5 ZK1290.5
ZK994.1 T04A8.18 F32D1.3 Y43C5A.3 mdt-17 memi-3 Y42A5A.3 Y73B3A.10 mrpl-30 C53A3.3 msrp-5 T04A6.3 Y116A8A.4 ndx-4 nlt-1 dmsr-9 acsd-1 F25E5.16 pei-2 arrd-20 tgn-38 C46H3.2 str-14 K04G2.7 col-185
C55A1.7 Y66D12A.7 sri-4 F44A6.5 R13A1.10 C17C3.15 pqn-57 F40G9.18 prp-21 snai-1 bbln-1 Y41D4B.6 rhr-1 EGAP1.1 R160.3 C17F4.2 F32B5.3 pigu-1 K06A4.2 pqn-22 srsx-34 sdz-16 srsx-16 Y42A5A.1 T11F9.21
K08E5.1 btb-2 osr-1 pcn-1 cdk-14 decr-1.1 ifa-4 T28F4.1 ubxn-3 H32C10.1 F07E5.5 F54D10.7 asp-19 elo-5 srsx-7 D1046.2 rps-14 ifas-1 srd-71 T28F4.3 irld-61 C07D8.5 mesp-1 C28H8.5 swm-1
rab-1 W09C5.12 acd-2 clc-15 spe-38 his-24 pho-6 Y71G12B.3 T03E6.9 dhp-2 nhr-124 ath-1 C06G1.1 nhr-110 flr-4 cex-1 bus-17 cnc-9 F19C6.4 thn-2 srh-272 nlp-63 F38A1.13 apc-17 scav-5
ivns-1 K02B2.6 lgc-27 T14G12.11 gcy-33 slc-25A26 F19C7.6 ZK228.3 C25A8.1 pdcd-2 F58G6.3 R06A10.4 lit-1 cpt-4 strl-1 gcy-35 ZK470.4 srh-245 Y82E9BL.3 nhr-270 sec-12 F23G4.1 rab-14 ttr-27 riok-2
pmk-2 tab-1 tomm-22 pqn-51 C01H6.3 F44F4.9 irld-35 T28B4.2 F36G9.3 pigv-1 skp-1 W04A4.6 C06E1.11 F54E4.4 cwf-19L1 pod-1 Y54G2A.48 mlc-2 F16G10.14 R02F2.4 btb-21 srx-116 eak-4 gpa-7 nep-12
K07C11.10 fip-2 nhr-258 dkf-2 intk-1 dlhd-1 R10F2.4 mtl-2 srh-136 qua-1 lron-13 pmpl-1 ins-32 vamp-8 R05A10.1 R08D7.5 ZC513.1 srt-49 srb-6 F58H7.1 W06A7.4 gpch-1 elo-2 bath-33 acy-4
nhr-275 nhr-46 clec-214 Y43D4A.2 ZK1248.4 K02E11.11 cpna-3 srbc-12 sra-25 etfr-1 Y75B7B.2 fbf-1 srz-96 nep-16 uba-5 npr-25 cdk-11.1 gcy-19 C06E7.88 F38A1.11 srv-16 Y70C5B.1 egc-2 Y48G1BM.9 clec-102
thn-4 ftn-2 F44F4.10 tig-3 nta-1 rgs-3 eat-20 F44A2.5 F22D6.9 Y46G5A.29 btb-12 srh-80 dyf-18 cua-1 K12H6.9 T07D3.9 zig-4 hlh-25 madf-4 F28C1.1 acr-16 col-43 W05B10.4 F36A2.11 EEED8.13
F58E6.4 F45F2.9 rmh-2 ZC262.1 W04E12.5 fbxc-38 clec-145 F53F4.11 T10D4.1 agl-1 srx-92 srh-210 nlp-22 C36E8.6 lido-9 C55A6.3 nhr-156 aha-1 C10E2.1 col-42 gpap-1 nhr-60 D1007.3 Y39A3A.2 K09E3.2
K09A9.6 fbxb-50 T19H12.6 akt-2 Y4C6B.4 pals-17 R02D5.8 arrd-9 T09B9.3 gtnt-42 C39D10.9 nhr-232 F26G1.3 C34F6.5 phy-4 Y37D8A.19 vps-16 cnnm-5 Y45G5AM.4 C31B8.2 K08B5.1 F44F4.15 col-152 mutd-1 deg-3
irld-17 aagr-3 pqn-48 srh-89 Y51H7C.10 R08A2.9 icpp-55 lin-49 Y49F6B.2 lin-13 srh-274 gtl-1 dot-1.4 EEED8.12 C40A11.6 F19B2.5 C11G10.2 ugt-8 rps-16 fat-1 crls-1 maph-1.2 srbc-29 perm-4 jac-1
EGAP9.3 F54H12.5 dhod-1 R08A2.2 cyp-23A1 fbxa-164 gst-14 srv-34 nsun-4 F26A1.9 Y18H1A.4 C46H3.1 Y32B12B.8 F56C3.3 C05E11.6 pde-4 irld-19 F46F2.3 C18G1.9 F09F9.1 T19H12.12 nssp-50 C15C8.4 T28H11.7 fbxb-108
F15E6.10 ceh-24 srw-102 T05B9.1 Y48G1C.8 srbc-34 gst-11 cex-2 cyp-13A3 srx-95 ztf-15 Y102A5C.36 C05C9.1 C54D10.13 F49F1.7 Y48A6C.4 Y32H12A.8 best-8 R07C12.4 fbxb-44 D1069.3 metl-6 dos-3 sru-7 F19B10.3
T14G10.8 srw-109 samp-1 plep-1 lido-14 Y43C5B.3 cya-1 srsx-26 M176.4 alh-8 fbxb-10 Y54E5A.5 ubc-7 R05D3.6 nsf-1 acs-5 Y51H7C.15 F14E5.8 C54E10.10 Y43C5B.2 str-12 dhs-28 C47F8.6 C44C10.12 ZC404.15
ttr-22 E03H4.3 F14H3.12 irld-38 T02B11.6 daf-1 W03C9.5 tir-1 ttr-45 dsh-2 natc-3 F28A10.1 F16B4.6 F41G4.4 nssp-78 drap-1 D1065.3 T24D5.5 cpb-2 ptr-6 pgp-12 epg-4 nob-1 T21C9.6 Y60A9A.1
ptd-2 Y67A10A.7 cest-28 tbx-11 idpp-7 H01G02.4 snx-13 R12C12.5 pmk-1 T28A8.2 acr-2 cas-2 F16B12.5 F35B3.7 Y20C6A.1 arrd-11 F54E4.2 twk-23 nsy-7 sre-23 F10E7.3 oac-29 K11E8.7 ZC262.5 F07B7.2
col-165 tnsl-1 T27C5.12 prmt-9 F48G7.12 srw-91 Y73F8A.23 ark-1 F47B8.5 fmo-2 Y48E1C.1 srh-154 ZK1240.5 Y73B6BL.22 aptf-1 T04A8.8 rnf-145 rlbp-1 rde-11 C26D10.4 egl-27 F53H8.3 slc-9B.1 lips-14 M176.11
glb-32 C05D2.8 F38E1.3 algn-9 Y14H12A.1 K11E4.1 set-2 cyp-13A2 srz-12 R52.6 tspo-1 nstp-7 qui-1 ZK105.5 anmt-1 F56H11.6 T07E3.3 fbxc-3 srz-23 ced-3 snf-1 srd-61 D2096.5 cblc-1 sas-6
Y97E10AR.1 C18A3.7 F36D1.15 paqr-1 sre-11 fbxb-52 clec-25 srh-305 dhs-31 dsh-1 far-1 C16A11.7 ZK6.6 K09C8.8 F09G8.5 C33F10.12 nlp-59 K04A8.1 unc-42 nduv-2 F07D3.3 K12D12.4 unc-83 nspd-8 C04F5.8
tsp-12 F33H2.2 try-1 aakg-5 W04C9.2 F44A2.3 F14H3.4 shn-1 K07F5.14 T10F2.2 srh-18 ced-13 dmd-8 T02E9.6 C35A5.10 grsp-4 bec-1 F16H6.8 wip-1 H39E20.1 K03B4.1 ttyh-1 utx-1 tra-2 21ur-14916
Y48G8AL.16 srh-220 dock-11 C08F11.1 M110.10 sdz-35 C34C12.1 F58F12.2 sre-3 F53G12.4 fipr-13 pgs-1 trpp-6 srm-6 C27H2.2 F02E11.4 srh-261 C06B8.11 pqn-78 K03A11.5 nduf-7 str-47 dhs-21 H04M03.11 F10C2.3
R05H5.4 C17G10.7 clec-95 bath-21 srlf-1 srw-32 srt-50 D2005.3 Y41C4A.21 srj-23 cnd-1 C06E8.5 ubc-8 math-24 tag-276 sek-5 spcs-3 cpt-2 gmeb-1 scrm-2 dgs-1 nemt-1 C24H12.2 C34C12.2 ulp-4
spon-1 atf-6 pgl-1 wdr-23 cdc-26 F40G12.6 clec-143 K08C7.6 R144.19 gyf-1 K03H4.2 pqn-18 gst-12 hmp-1 toca-1 H20J04.9 C07A4.3 gtnt-29 ZK1067.4 oac-56 rgs-4 mff-1 nft-1 fat-6 wrt-3
gba-2 C25D7.16 ttm-1 C33C12.1 mtrf-1L fbxb-84 F26D11.2 C25A6.1 pgp-4 T23F11.4 ZC178.2 K09H9.5 pud-2.1 dcap-1 xrn-1 fipr-19 srxa-11 srsx-12 Y62H9A.3 asns-1 nas-1 txdc-12.1 fbxc-53 T21D12.12 trap-2
grl-29 Y43F8B.10 msp-74 gtnt-38 oac-60 hsp-16.11 pzf-1 cnp-3 C17G1.2 ZK593.2 crim-1 ubc-9 F19B10.13 gpd-3 dac-1 cla-1 acl-8 coq-8 K01B6.3 glb-14 znf-598 nhr-18 fbxa-160 R160.5 latd-1
F56A8.3 seb-3 R11F4.3 bre-4 K12H6.7 ppt-1 T22B11.3 K11H12.9 str-146 swt-4 T26E4.7 frpr-4 snb-2 R06B9.5 W04E12.3 pde-6 fbxb-11 ddl-3 amn-1 W02D3.12 sdz-10 21ur-14945 mltn-7 daf-4 Y26D4A.3
ins-10 elt-3 C14B1.2 C54F6.6 chs-1 ace-4 fbxb-114 ctsa-4.1 B0416.11 algn-13 W04A4.3 peb-1 ttr-48 srd-74 T25B6.4 M03B6.1 R02E4.3 ZC487.2 bca-1 zhit-2 best-5 dlc-5 txt-6 era-1 srg-47
syx-7 mdf-1 flp-24 F55C9.15 srh-17 srt-44 lgc-32 gnrr-6 F22H10.6 B0238.15 alh-5 F11D11.6 Y48G1A.1 srbc-17 cyn-2 F35B3.1 mod-1 ZC412.10 rbg-1 his-19 ZK688.12 C24A8.6 F54D5.7 T07D4.5 hsp-25
gst-38 eak-3 C30A5.10 wah-1 hpa-2 pqn-8 let-504 F21H12.3 his-54 F54F7.6 C07C7.1 nspg-5 Y46B2A.3 F36H5.12 F13C5.2 unc-29 arrd-7 F53C3.11 Y105C5A.1270 gut-2 F19C7.2 D2024.4 clec-164 srz-95 C16C8.7
F47B7.5 T27E7.9 mab-31 C10F3.7 fkh-4 Y54G2A.73 C23H4.8 nlp-28 lgc-18 try-13 ulp-2 C25E10.5 C07G3.10 F09F7.5 EEED8.18 efhd-1 cpg-3 irld-36 nlp-79 herc-1 B0261.5 C24D10.5 cyp-34A6 unc-94 clh-1
C27D9.1 glna-1 vps-45 F59E11.7 F28A10.10 tmem-132 ZK899.3 B0507.8 Y40B10A.9 F56D6.12 W02B8.1 K07G5.5 ZK792.4 emb-27 Y66D12A.3 C18H9.1 F55A12.6 oac-53 wbp-2 let-99 C05D11.5 pqn-2 Y57G11B.5 ZK813.2 CD4.1
msa-1 gsk-3 C15C8.7 F37C4.4 srlf-36 mes-4 srw-87 nhr-136 trak-1 srab-21 Y49F6B.13 T21E8.7 cest-24 srd-66 glr-5 nhr-147 C09E7.10 pdhb-1 ZC247.2 F56C3.5 F26D2.16 C37A5.6 pph-5 gst-32 F14F9.6
gei-17 C43C3.4 C43H6.6 emc-2 srt-19 srh-270 F54C9.9 nhr-177 best-2 Y71F9AL.6 odc-1 F02D8.1 W02F12.8 pho-10 math-18 F20E11.7 igdb-3 glam-1 nhr-146 str-168 ZK1010.6 bath-47 kars-1 htz-1 srh-206
scpr-1 R12B2.2 B0457.4 K02B12.2 str-190 Y23H5B.5 mek-1 Y40B10A.5 C27F2.7 Y9C9A.16 ZK643.6 F23F12.13 ZK792.5 T02G5.3 bgnt-1.4 T05C1.3 fbxa-4 rab-5 F40F4.7 F08B6.1 R10D12.15 swip-10 epg-6 srx-43 clec-202
